Set: Trypanosomiasis
Species: Homo sapiens
Database: Enrichr library DisGeNET
Set type: genes associated with a disease
Resource: https://www.disgenet.org

Genes (9):
- ADA (adenosine deaminase)
- BCHE (butyrylcholinesterase)
- HP (haptoglobin)
- APOL1 (apolipoprotein L1)
- IL4 (interleukin 4)
- MT-CYB (mitochondrially encoded cytochrome b)
- HPR (haptoglobin-related protein)
- A2M (alpha-2-macroglobulin)
- HSP90AA1 (heat shock protein 90 alpha family class A member 1)
